Organism: Homo sapiens
Source: Harmonizome dataset GeneRIF Biological Term Annotations
Set type: biological term
Association: gene-biological term associations from literature-supported statements describing functions of genes
Measurement: association by literature curation

Genes (12):
P2RY1, CRP, PROC, P2RY12, IL2RA, IL6, PIK3CB, FOXP3, F5, LTA, CD4, IL10

Gene list: extracorporeal
